Gene list: PMC7294944-ijbsv16p2205s2.xlsx-Pairs Up In LUAD-ligand
Species: Homo sapiens
Database: Enrichr library Rummagene signatures
Study: PMC7294944
Set type: gene sets mined from supplementary tables of open-access papers
Resource: https://rummagene.com/

Labelled up (14):
CD70 COL1A1 COL3A1 FBLN1 GDF11 JAG1 LAMB1 LTBP1 LTBP3 NID1 SERPINE2 TGM2 VCAM1 VCAN
